BISPHENOL A
Homo sapiens, Probes & Drugs

Targets (17):
- SLC6A2 (solute carrier family 6 member 2): cellular pActivity 4.78
- ESRRG (estrogen related receptor gamma): biochemical pActivity 8.28
- SLC6A3 (solute carrier family 6 member 3): cellular pActivity 4.77
- HSD17B10 (hydroxysteroid 17-beta dehydrogenase 10): biochemical pActivity 4.5
- AR (androgen receptor): antagonist; biochemical pActivity 5.23
- CACNA1B (calcium voltage-gated channel subunit alpha1 B): cellular pActivity 4.46
- ATP2A1 (ATPase sarcoplasmic/endoplasmic reticulum Ca2+ transporting 1): biochemical pActivity 5.7
- ESR2 (estrogen receptor 2): agonist, partial agonist; biochemical pActivity 5.96; cellular pActivity 6.09
- ATP2A2 (ATPase sarcoplasmic/endoplasmic reticulum Ca2+ transporting 2): biochemical pActivity 5.7
- HPGD (15-hydroxyprostaglandin dehydrogenase): biochemical pActivity 4.95
- ESR1 (estrogen receptor 1): biochemical pActivity 6.3; cellular pActivity 6.07
- TSHR (thyroid stimulating hormone receptor): biochemical pActivity 4.4
- ALOX15 (arachidonate 15-lipoxygenase): biochemical pActivity 5.88
- CYP3A4 (cytochrome P450 family 3 subfamily A member 4): biochemical pActivity 4.9
- CACNA1C (calcium voltage-gated channel subunit alpha1 C): cellular pActivity 4.46
- HTR6 (5-hydroxytryptamine receptor 6): cellular pActivity 5.44
- SLC6A4 (solute carrier family 6 member 4): cellular pActivity 4.83
